vesicle docking activity
Drosophila melanogaster, Gene Ontology annotations

The binding activity of a protein that directly mediates the stable attachment of a transport vesicle to a target membrane, bringing the two membranes into close apposition.

Identifier: GO:0160321
Parent terms: is a membrane-membrane adaptor activity
Aspect: molecular function
Evidence codes: NAS non-traceable author statement

Genes annotated directly (1):
- Snap25 (Synaptosomal-associated protein 25kDa): enables, NAS PMID:10218158
